Mouse mammary tumor virus (STRAIN BR6): curated Gene Ontology annotations
Source: UniProt-GOA
Evidence codes: IDA direct assay; ISS sequence or structural similarity

aspartic-type endopeptidase activity (molecular function, GO:0004190)
- gag-pro (Gag-Pro polyprotein): enables, IDA PMID:205999

dUTP diphosphatase activity (molecular function, GO:0004170)
- gag-pro: enables, ISS
- gag-pro-pol (Gag-Pro-Pol polyprotein): enables, ISS
